# Human rhinovirus A33 1B

Organism: Homo sapiens
Source: Enrichr library Virus-Host PPI P-HIPSTer 2020
Set type: human proteins that interact, or are predicted to interact, with a virus or viral protein
Resource: http://phipster.org/

Genes (28):
SELE, SELP, YWHAZ, CSMD3, NPM1, CD46, ICAM1, STAT3, ELAVL1, YWHAG, GRB2, YWHAQ, FN1, APP, SRC, YWHAH, VCAM1, C4BPA, ICAM5, CD55, CFHR4, ITGA4, SVEP1, SFN, YWHAE,
YWHAB, BRCA1, STAT1
